FK506 binding
Homo sapiens, Gene Ontology annotations

Binding to a 23-membered macrolide lactone FK506.

Identifier: GO:0005528
Parent terms: is a macrolide binding
Aspect: molecular function
Evidence codes: IDA direct assay; IEA electronic annotation; ISS sequence or structural similarity; NAS non-traceable author statement; TAS traceable author statement

Genes annotated directly (10):
- NFATC1 (nuclear factor of activated T cells 1): enables, TAS PMID:8702849
- FKBP7 (FKBP prolyl isomerase 7): enables, ISS
- FKBP10 (FKBP prolyl isomerase 10): enables, ISS; IEA
- FKBP3 (FKBP prolyl isomerase 3): enables, TAS PMID:1374240
- FKBP2 (FKBP prolyl isomerase 2): enables, TAS PMID:1713687
- FKBP4 (FKBP prolyl isomerase 4): enables, TAS PMID:1376003; IEA
- FKBP6 (FKBP prolyl isomerase family member 6 (inactive)): enables, TAS PMID:9782077
- FKBP1A (FKBP prolyl isomerase 1A): enables, NAS PMID:17962721; IDA PMID:7592869; IDA PMID:9880681
- FKBP1B (FKBP prolyl isomerase 1B): enables, IDA PMID:7592869; IEA
- FKBP5 (FKBP prolyl isomerase 5): enables, TAS PMID:9001212; IEA
